SPAM1
Homo sapiens, miEAA, NPInter mature

microRNAs (13):
hsa-miR-26b-3p, hsa-miR-22-3p, hsa-miR-1250-5p, hsa-miR-128-3p, hsa-miR-28-3p, hsa-miR-2117, hsa-miR-708-3p, hsa-miR-3163, hsa-miR-1301-3p, hsa-miR-125a-3p, hsa-miR-3139, hsa-miR-4273, hsa-miR-606
